Organism: Homo sapiens
Source: Enrichr library Rummagene signatures
Set type: gene sets mined from supplementary tables of open-access papers
Resource: https://rummagene.com/

Labelled up (1001):
A2M, ABCB1, ACAP1, ACE, ACE2, ADAM20, ADCYAP1, ADGRB1, ADM, ADRB2, AGER, AGRN, AGT, AGTR1, AGTR2, AHNAK2, AHR, AIMP1, AKAP3, AKT1, AKT2, AKTIP, ALB, ALOX15, AMBN,
AMN, ANGPT1, ANKRD13A, ANKRD28, AOAH, APEH, APEX1, APOA1, APOE, APP, AR, AREG, ARF1, ARFGEF1, ARHGAP35, ARHGEF1, ARHGEF2, ARHGEF25, ARHGEF5, ARHGEF7, ARNT, ARRB1, ARRB2, ARX, ATF1,
ATF2, ATF3, ATF6B, ATG12, ATM, ATP6AP2, ATP8A2, ATR, AVP, BANF1, BAX, BCKDHA, BCL2, BCL2L1, BCR, BDNF, BICD1, BIRC3, BMP2, BMP4, BRCA1, BTK, BTN1A1, BUB1B-PAK6, C2,
CA3, CABIN1, CAMK1, CAMK4, CAMKK2, CAMP, CAPN1, CASP2, CASP3, CASR, CAT, CAV1, CBL, CBLB, CBR1, CCK, CCKAR, CCKBR, CCL19, CCL2, CCL22, CCL4, CCL4L1, CCL4L2, CCL5,
CCN1, CCNA2, CCND1, CCR5, CCR7, CCT8, CD14, CD19, CD22, CD27, CD28, CD34, CD4, CD40, CD40LG, CD44, CD55, CD80, CD83, CD86, CD8A, CD96, CDC25A, CDC25C, CDC42,
CDK11A, CDK11B, CDK2, CDK5, CDK6, CDK9, CDKN1A, CDKN1B, CDKN1C, CDKN2A, CDX2, CEACAM1, CEACAM5, CEACAM6, CEACAM7, CEBPA, CEBPB, CEP135, CFL1, CHEK1, CHEK2, CHN1, CHRM1, CHST8, CIT,
CLEC1A, CLGN, CNIH1, CNOT6, CNTF, CNTN2, COPA, COPS5, COX8A, CP, CREB1, CREBBP, CRH, CRK, CRP, CSF1, CSF2, CSF3, CSGALNACT1, CSH1, CSH2, CSHL1, CSK, CSMD1, CSNK1D,
CST6, CTLA4, CTNNB1, CTNND1, CTSC, CTSG, CTSL, CTSV, CXCL12, CXCR4, CYB5B, CYBA, CYCS, CYLD, CYP1A1, CYSLTR1, DAB2, DAXX, DCN, DCUN1D2, DDO, DECR1, DHX37, DIAPH1, DIAPH2,
DLD, DMPK, DNAH5, DNAJC2, DNAJC24, DNAJC7, DNALI1, DNASE1, DOCK3, DOK1, DPP10, DRD2, DST, DTX1, DUSP1, DUSP16, DUSP3, DUSP4, DUSP5, DUSP6, DVL1, DVL1P1, DYSF, E2F1, E2F3,
ECT2, EDN1, EEF1A2, EFNB1, EGF, EGFR, EGR1, EGR2, EIF2AK3, ELANE, ELF4, ENTPD4, EP300, EPB41L1, EPHA4, EPHB2, EPO, ERBB2, EREG, ERN1, ESR1, ESR2, ETF1, ETS1, ETS2,
F10, F11, F12, F2, F2R, F2RL1, F3, F7, F8, FABP3, FABP4, FABP5, FABP5P3, FAM3A, FAP, FAS, FASLG, FBXL12, FBXL14, FCGR1A, FCGR1BP, FGD1, FGF1, FGF19, FGF2,
FGFR1, FGFR2, FHL2, FIS1, FLII, FLNA, FLT3LG, FN1, FOS, FOSB, FOSL1, FOSL2, FOXG1, FOXM1, FOXO1, FOXP2, FSD1L, FUS, FUT1, FYN, G6PD, GAB1, GADD45A, GAK, GAL3ST2,
GALNT6, GAPDH, GATA1, GATA4, GBP1, GBP2, GBP3, GCG, GCLC, GDNF, GFER, GH1, GH2, GJA1, GJB4, GKN1, GMFG, GNA11, GNA12, GNA14, GNA15, GNAO1, GNAQ, GNB1L, GNB5,
GNG5, GNG5B, GNPDA1, GNRH1, GPI, GPR171, GPR183, GRM1, GRM5, GRP, GSK3B, GSR, GSS, GSTA1, GSTA2, GSTA3, GSTA5, GSTP1, GTSF1, H2AX, H2BC13, H4C1, H4C11, H4C12, H4C13,
H4C14, H4C15, H4C16, H4C2, H4C3, H4C4, H4C5, H4C6, H4C8, H4C9, HAAO, HAX1, HBEGF, HBP1, HDAC1, HDAC3, HDAC4, HDAC9, HERPUD1, HES1, HGF, HHAT, HIF1A, HIPK1, HIPK2,
HIPK3, HLA-DQB1, HLA-DQB2, HMGB1, HMOX1, HNF1A, HNF1B, HNF4A, HP, HPR, HRAS, HSD11B1, HSP90AA1, HSP90AA4P, HSPA1A, HSPA8, HSPB1, HSPB2, HSPD1, HSPE1, HTR1A, HYCC1, IAPP, ICAM1, ICOS,
IER2, IFIH1, IFNA1, IFNA10, IFNA13, IFNA14, IFNA16, IFNA17, IFNA2, IFNA21, IFNA4, IFNA5, IFNA6, IFNA7, IFNA8, IFNAR2, IFNB1, IFNG, IGF1, IGF1R, IGF2, IGFALS, IGFBP3, IKBKB, IL10,
IL13, IL15, IL16, IL17A, IL17F, IL18, IL1A, IL1B, IL1R1, IL2, IL22, IL24, IL2RA, IL2RB, IL3, IL36B, IL4, IL4R, IL5, IL6, IL6R, IL6ST, IL7, INHBA, INS,
IRAK1, IRAK4, IRF1, IRF3, IRF6, IRS1, ITGA2B, ITGAM, ITGAX, ITGB1, ITGB2, ITIH4, ITPR1, IWS1, JAG2, JAK2, JAK3, JUN, JUND, KAT2B, KAT5, KBTBD3, KCNB2, KDR, KIF13B,
KIF22, KIR2DL1, KIR2DL2, KIR2DL3, KIR2DL4, KIR2DL5A, KIR2DL5B, KIR2DP1, KIR2DS1, KIR2DS2, KIR2DS3, KIR2DS4, KIR2DS5, KIR3DL1, KIR3DL2, KIR3DL3, KIR3DP1, KIR3DS1, KIT, KITLG, KLF2, KLF4, KLF5, KLF6, KLHL2,
KMT2A, KNG1, KPNA2, LAMA4, LBR, LCK, LEP, LGALS3, LGALS8, LIF, LIPF, LPIN1, LRP1, LRP2, LRP5, LRPAP1, LRRC3, LSM3, LTO1, LY9, LY96, LYN, LYPD1, MAD2L1, MAFB,
MAGED1, MAGI3, MAP2K1, MAP2K2, MAP2K3, MAP2K4, MAP2K5, MAP2K6, MAP2K7, MAP3K1, MAP3K10, MAP3K11, MAP3K12, MAP3K13, MAP3K14, MAP3K2, MAP3K20, MAP3K3, MAP3K4, MAP3K5, MAP3K8, MAP3K9, MAP4K1, MAPK1, MAPK10,
MAPK11, MAPK12, MAPK13, MAPK14, MAPK3, MAPK7, MAPK8, MAPK8IP1, MAPK8IP2, MAPK8IP3, MAPK9, MAPKAP1, MAPKAPK2, MAPKAPK3, MARCO, MBD6, MBIP, MBNL1, MCF2L, MCM3AP, MDC1, MDM2, MEA1, MECOM, MEF2A,
MEF2C, MEF2D, MEN1, MET, MGAT2, MGLL, MIER1, MIF, MIPOL1, MITF, MKKS, MMP14, MMP9, MOB1B, MORC3, MPL, MPO, MRS2, MS4A1, MS4A10, MSMO1, MSN, MSR1, MSTN, MSX1,
MSX2, MTA1, MTG1, MTHFD2, MTO1, MTOR, MUC5AC, MYD88, MYH1, MYOD1, N4BP3, NAB2, NACA, NARS1, NCK1, NCOR1, NCOR2, NCS1, NEDD9, NEK2, NEK3, NET1, NEUROD1, NF1, NFATC2,
NFE2L2, NFKB1, NFKBIA, NFKBID, NGF, NGFR, NISCH, NIT1, NOD2, NOS1, NOS2, NOTCH1, NOTCH2, NOTCH4, NOX4, NPHP3, NPHS1, NPPA, NPPC, NR0B1, NR3C1, NR4A2, NRCAM, NRG1, NRK,
NRXN3, NTF3, NTF4, NTRK1, NTRK3, OCA2, ODC1, OPRD1, ORC2, OSBPL10, OSM, P2RX7, PABPC4, PAH, PAK2, PAK3, PAK6, PANK2, PARP1, PC, PCDH8, PCLAF, PCNA, PCNT, PCSK7,
PDCD4, PDCL3, PDE6C, PDE7A, PDGFRB, PDIA3, PDPK1, PDPK2P, PDX1, PF4, PF4V1, PGF, PGGT1B, PGR, PHC1, PHKA2, PIAS2, PIK3CG, PKD1, PLA2G1B, PLAT, PLAU, PLAUR, PLCG1, PLD1,
PLD2, PLEC, PLG, PLK1, PNOC, POLD3, POLR1B, POLR1E, POMT1, PON3, PPARA, PPARD, PPARG, PPFIBP1, PPIA, PPP1R1A, PPP1R3A, PPP3CA, PPP5C, PRB1, PRB2, PRB3, PRB4, PRDM10, PRDX2,
PRH1, PRH2, PRKCA, PRKCD, PRKCE, PRKCH, PRKCQ, PRKCZ, PRKD1, PRKD2, PRKG1, PRKN, PRL, PRPF4, PRRT2, PRTN3, PSEN1, PSG1, PSG3, PSG4, PSG6, PSG7, PSG8, PSG9, PSMF1,
PTAFR, PTEN, PTGDS, PTGS2, PTH, PTH1R, PTHLH, PTK2, PTK2B, PTPN11, PTPN6, PTPRC, PURA, PXN, PYGB, PYGL, RAB3GAP1, RAD18, RAF1, RAI2, RALA, RAP1A, RARA, RARB, RASSF1,
RAVER2, RB1, RBSN, RC3H1, REL, RELA, RELB, REN, RENBP, RET, RETNLB, RGS19, RHOA, RHOB, RHOC, RHOH, RIPK1, RNF146, RNF217, ROCK2, RPA1, RPA3, RPE65, RPL22L1, RPN2,
RPS24, RPS5, RPS6KA2, RPS6KA3, RPS6KB1, RPSA, RPSA2, RRM1, RSL24D1, RSU1, RTN2, RTN4, RUNX1, RUNX1T1, RUNX2, RXRA, RYR1, S100G, S1PR2, S1PR3, SAC3D1, SAP18, SC5D, SCML2, SDC4,
SEC61G, SEH1L, SELE, SELL, SELPLG, SERPINA1, SERPINB10, SERPINB3, SERPINB4, SERPINC1, SERPINE1, SERPINI1, SESN3, SET, SETSIP, SFTPA1, SFTPA2, SFTPD, SGK1, SGPL1, SH3RF1, SHANK3, SHC1, SHH, SLC25A19,
SLC25A37, SLC25A5, SLC30A3, SLC44A4, SLC6A3, SLC6A8, SLC7A3, SLC9A1, SLC9A3, SMAD2, SMAD3, SMAD4, SMARCA4, SMARCB1, SMARCE1, SMC2, SMPD3, SMTN, SNAP25, SNCA, SNRNP27, SOAT1, SOCS2, SOD1, SOS1,
SP1, SP3, SPAG1, SPATA7, SPHK1, SPI1, SPINK2, SPP1, SPRR1A, SRC, SREBF1, SRF, SST, SSTR2, STAT1, STAT3, STAT5A, STK11, STMN1, STXBP2, SUCLG1, SUMO1, SUZ12, SYDE2, SYK,
SYN3, SYNGR3, TAB2, TAC1, TAOK2, TBP, TEK, TERF2IP, TERT, TF, TFE3, TFF2, TFPI, TGFA, TGFB1, THBS1, THPO, TIAM1, TIMP1, TINAGL1, TLR2, TLR3, TLR4, TLR6, TLR9,
TMBIM4, TMEFF2, TMEM245, TMSB4X, TMX4, TNF, TNFRSF11A, TNFRSF13B, TNFRSF13C, TNFRSF14, TNFRSF18, TNFRSF1A, TNFRSF1B, TNFRSF4, TNFSF10, TNFSF11, TNFSF13B, TNKS2, TOP2B, TOPBP1, TP53, TP73, TPBG, TPSAB1, TPSB2,
TPSG1, TRA, TRAC, TRADD, TRAF2, TRAF3IP2, TRAF6, TRAPPC1, TRERF1, TRPV2, TSEN15, TSPAN17, TTC12, TTC14, TTR, TUBB, UBE2I, UCP1, UGGT2, ULK2, UTY, VANGL2, VAV1, VAV2, VCAM1,
VDR, VEGFA, VIP, VPS45, VWF, WDTC1, WNT1, WNT3A, WNT4, WNT7A, XDH, YLPM1, YPEL3, YWHAG, YWHAH, YWHAZ, YY1, ZAP70, ZBTB16, ZC3H12D, ZC3HC1, ZNF148, ZNF317, ZNF706, ZXDA,
ZXDB

Gene list: PMC4419418-13104 2015 1136 MOESM3 ESM.xls-CommReg Up In WT-Entities-Name
Study: PMC4419418
